Organism: Caenorhabditis elegans
Source: WormEnrichr library Anatomic Associations WormBase 2018
Set type: genes associated with an anatomical structure

Genes (16):
- ace-3 (Carboxylic ester hydrolase)
- ace-4 (Carboxylic ester hydrolase)
- cam-1 (Tyrosine-protein kinase receptor cam-1)
- cho-1 (High-affinity choline transporter 1)
- flp-22 (SPSAKWMRF-amide 3)
- lim-4 (LIM/homeobox protein lim-4)
- npr-1 (Neuropeptide receptor npr-1)
- npr-4 (G-protein coupled receptors family 1 profile domain-containing protein)
- tab-1 (Homeobox domain-containing protein)
- unc-103 (Cyclic nucleotide-binding domain-containing protein;Potassium voltage-gated channel unc-103)
- unc-17 (Vesicular acetylcholine transporter unc-17)
- unc-42 (Homeobox protein unc-42)
- unc-47 (Vesicular GABA transporter)
- unc-7 (Innexin;Innexin unc-7)
- vem-1 (Protein vem-1)
- zig-5 (Zwei Ig domain protein zig-5)

Gene list: RIVL(WBbt:0005043)
